Organism: Caenorhabditis elegans
Source: TF2DNA, genes with a predicted binding site upstream (part 4 of 4)

Predicted targets, continued:
T03F1.12, T03F1.6, T03F6.10, T03F6.7, T03F6.9, T03F7.5, T03F7.6, T03G11.10, T03G6.3, T04A11.1, T04A11.2, T04A11.4, T04A11.5, T04A6.2, T04A6.3, T04A8.13, T04B2.3, T04B2.7, T04B8.5, T04C12.8, T04D1.2, T04D3.1, T04D3.8, T04F3.5, T04F8.2,
T04F8.8, T04G9.7, T05A1.5, T05A12.3, T05A12.4, T05A7.11, T05A7.3, T05A7.7, T05A8.2, T05A8.8, T05B11.7, T05B4.10, T05B4.8, T05B4.9, T05B9.1, T05B9.2, T05C1.3, T05C1.5, T05C12.1, T05C12.15, T05C12.9, T05C3.2, T05C3.6, T05E12.8, T05E12.9,
T05E7.1, T05E7.4, T05F1.11, T05F1.15, T05F1.4, T05F1.5, T05F1.9, T05H10.4, T05H4.3, T06D4.6, T06D8.9, T06E6.15, T06G6.3, T06G6.4, T06G6.5, T06G6.6, T06G6.8, T06H11.2, T07A9.12, T07A9.14, T07A9.15, T07C4.12, T07C4.3, T07D10.1, T07D10.3,
T07D3.2, T07D3.3, T07D3.4, T07D3.5, T07D3.6, T07D3.9, T07F10.3, T07F10.5, T07F12.2, T07F12.4, T07F8.1, T07F8.4, T07G12.2, T07G12.8, T08A9.13, T08B1.1, T08B2.12, T08B2.15, T08B6.1, T08B6.9, T08D10.4, T08D10.5, T08D2.6, T08D2.8, T08G11.2,
T08G11.3, T08G2.2, T08G3.11, T08G3.13, T08G3.7, T08G5.15, T08G5.2, T08G5.8, T08G5.9, T08H10.3, T08H4.2, T09A12.1, T09A5.15, T09A5.5, T09B4.2, T09B4.3, T09B9.1, T09B9.3, T09B9.5, T09D3.8, T09D3.9, T09E11.3, T09E11.6, T09E8.4, T09F3.4,
T09F3.5, T09F5.1, T09F5.10, T09F5.20, T10B10.4, T10B10.8, T10B5.10, T10B5.3, T10B9.14, T10C6.2, T10C6.7, T10D4.1, T10D4.14, T10D4.15, T10D4.6, T10D4.7, T10E9.1, T10E9.4, T10E9.6, T10E9.8, T10F2.2, T10G3.2, T10G3.4, T10G3.8, T10H10.2,
T10H4.13, T11B7.5, T11F9.1, T11F9.10, T11F9.13, T11F9.21, T11F9.22, T11F9.7, T11G6.2, T11G6.3, T11G6.7, T12A2.5, T12A7.10, T12A7.6, T12A7.7, T12A7.9, T12B3.2, T12B5.15, T12C9.7, T12D8.5, T12D8.9, T12E12.6, T12G3.4, T12G3.6, T13A10.2,
T13B5.9, T13C2.3, T13C5.10, T13C5.2, T13C5.6, T13C5.7, T13F2.4, T13F2.6, T13F3.6, T13F3.8, T13G4.1, T13G4.5, T13G4.7, T13H5.1, T13H5.8, T14A8.2, T14B1.1, T14B4.3, T14B4.5, T14B4.8, T14B4.9, T14G11.1, T14G12.6, T14G8.3, T14G8.4,
T15B12.2, T15B7.1, T15B7.10, T15B7.14, T15B7.15, T15B7.17, T15D6.1, T15H9.5, T16A1.4, T16A9.3, T16A9.5, T16D1.1, T16G1.13, T16G1.18, T16G1.9, T16G12.10, T16G12.4, T16G12.7, T16G12.8, T16H12.13, T16H12.9, T18D3.5, T18D3.6, T19B10.12, T19B4.5,
T19C3.2, T19C3.3, T19C3.5, T19C4.1, T19C4.24, T19C4.5, T19C9.8, T19D12.2, T19D12.5, T19D12.6, T19D7.5, T19H12.2, T19H12.3, T19H5.4, T19H5.7, T20B12.3, T20B12.4, T20B12.7, T20B3.14, T20B6.1, T20B6.2, T20D3.11, T20D3.6, T20D4.10, T20D4.15,
T20D4.17, T20D4.19, T20D4.20, T20D4.3, T20D4.4, T20F5.6, T20F5.7, T20F7.5, T20G5.8, T20H12.1, T21B10.3, T21B4.15, T21B6.3, T21C12.8, T21D12.12, T21D9.2, T21E12.5, T21E3.2, T21E8.5, T21E8.7, T22A3.6, T22B11.3, T22B2.1, T22B2.5, T22B3.3,
T22B7.4, T22B7.7, T22C1.11, T22C1.12, T22C1.5, T22C1.6, T22C8.1, T22C8.3, T22C8.6, T22D1.17, T22D1.2, T22D1.3, T22D1.6, T22F3.12, T22F3.7, T22F7.1, T22F7.4, T22F7.5, T22G5.3, T23B3.5, T23B5.4, T23B7.2, T23C6.4, T23D5.3, T23D8.3,
T23E1.1, T23E1.2, T23E1.3, T23F1.3, T23F11.4, T23F2.3, T23F2.4, T23F2.5, T23F4.5, T23F6.3, T23G11.1, T23G4.127, T23G4.2, T23G5.2, T23G5.3, T23H2.3, T24A6.1, T24A6.2, T24B8.4, T24B8.7, T24C12.1, T24C12.4, T24C2.3, T24C4.5, T24D1.2,
T24D1.3, T24D5.2, T24D5.3, T24D5.4, T24D5.5, T24E12.11, T24E12.12, T24E12.2, T24E12.6, T24F1.7, T24H10.5, T25B2.4, T25B6.5, T25B6.6, T25B9.1, T25B9.12, T25B9.2, T25B9.3, T25B9.4, T25B9.6, T25D1.1, T25D10.1, T25D10.4, T25D3.3, T25E12.6,
T25G12.1, T25G12.6, T25G3.1, T26A5.6, T26A8.3, T26A8.4, T26C11.2, T26C11.9, T26C12.1, T26C12.2, T26C5.3, T26C5.4, T26E3.4, T26E4.18, T26E4.2, T26E4.4, T26E4.7, T26G10.1, T26G10.4, T26G10.8, T26G10.9, T26H5.4, T26H5.8, T26H5.9, T26H8.4,
T26H8.5, T27A1.1, T27A1.2, T27A1.3, T27A3.5, T27A3.8, T27A8.2, T27A8.4, T27A8.5, T27A8.7, T27C10.8, T27C5.10, T27D12.6, T27E4.5, T27E4.7, T27E7.3, T27E7.9, T27E9.6, T27F6.10, T27F6.7, T27F6.8, T27F7.12, T28A11.16, T28A11.17, T28A11.18,
T28A11.19, T28A11.20, T28A8.3, T28A8.6, T28A8.8, T28B4.2, T28B8.3, T28B8.4, T28C12.5, T28C12.6, T28C6.5, T28C6.7, T28D6.5, T28F12.1, T28F4.4, tac-1, taco-1, taf-1, taf-10, taf-11.3, taf-12, taf-13, taf-3, taf-4, taf-6.2,
taf-7.2, tag-10, tag-115, tag-120, tag-124, tag-131, tag-151, tag-164, tag-18, tag-180, tag-229, tag-243, tag-266, tag-267, tag-272, tag-273, tag-281, tag-293, tag-294, tag-296, tag-307, tag-314, tag-321, tag-322, tag-325,
tag-329, tag-340, tag-342, tag-343, tag-353, tag-4, tag-77, tag-96, tag-97, tald-1, talp-3, tank-1, tap-1, tars-1, tass-1, tat-1, tat-3, tat-4, tat-5, tat-6, tax-2, tax-4, tax-6, tba-1, tba-5,
tba-7, tba-9, tbb-4, tbb-6, tbc-1, tbc-10, tbc-11, tbc-12, tbc-14, tbc-18, tbc-20, tbc-3, tbcb-1, tbcc-1, tbcd-1, tbce-1, tbck-1, tbx-11, tbx-31, tbx-32, tbx-35, tbx-36, tbx-37, tbx-38, tbx-7,
tbx-8, tcab-1, tcl-2, tctn-1, tdo-2, tdrd-3, ten-1, tent-5, test-1, tfbm-1, tfg-1, tftc-1, tftc-3, tgn-38, tgs-1, tgt-1, tgt-2, thn-2, thn-4, thn-5, thoc-1, thoc-5, thoc-7, thum-1, thum-3,
tiar-2, tig-3, timm-17B.1, timm-23, timp-1, tin-10, tin-44, tin-9.1, tipn-1, tir-1, tkr-2, tkr-3, tlf-1, tli-1, tln-1, tlp-1, tmc-2, tmed-1, tmed-12, tmed-4, tmem-131, tmem-17, tmem-184, tmem-189, tmem-208,
tmie-1, tnsl-1, tnt-4, toc-1, toca-1, toe-1, tofu-4, tofu-5, toh-1, tom-1, tomm-20, tomm-22, tomm-7, top-1, top-2, top-3B, tost-1, tpan-1, tph-1, tpi-1, tpp-2, tpst-2, tra-3, tra-4, trak-1,
tram-1, trap-1, trap-2, trcs-1, trcs-2, tre-1, tre-2, tre-3, tre-4, tre-5, trf-1, trhr-1, tric-1B.1, tric-1B.2, trip-4, trk-1, trm-2A, trm-61A, trmt-10A, trmt-10C.1, trmt-10C.2, trp-4, trpa-1, trpa-2, trpl-4,
trpp-1, trpp-10, trpp-3, trpp-4, trpp-5, trr-1, trt-1, trul-1, trx-1, trx-2, trx-3, trx-4, try-1, try-11, try-12, try-14, try-15, try-9, tsen-2, tsen-34, tsen-54, tsn-1, tsp-12, tsp-13, tsp-14,
tsp-17, tsp-18, tsp-19, tsp-2, tsp-21, tsp-3, tsp-7, tsp-8, tsp-9, tspo-1, tsr-1, ttbk-5, ttbk-8.1, ttc-17, ttc-37, ttc-39B, ttc-7, ttll-12, ttll-15, ttll-5, ttm-2, ttn-1, ttr-1, ttr-12, ttr-16,
ttr-17, ttr-2, ttr-20, ttr-21, ttr-22, ttr-25, ttr-26, ttr-27, ttr-31, ttr-32, ttr-33, ttr-34, ttr-35, ttr-36, ttr-37, ttr-38, ttr-40, ttr-43, ttr-46, ttr-48, ttr-49, ttr-51, ttr-54, ttr-55, ttr-56,
ttr-58, ttr-6, ttr-7, ttr-9, ttx-3, ttx-7, ttyh-1, tub-2, tut-2, twf-2, twk-12, twk-13, twk-18, twk-2, twk-20, twk-23, twk-25, twk-26, twk-29, twk-30, twk-31, twk-34, twk-4, twk-40, twk-42,
twk-43, twk-44, twk-45, twk-47, twk-49, twk-5, twk-6, twk-8, txdc-9, txt-1, txt-10, txt-11, txt-14, txt-4, txt-5, txt-6, txt-7, txt-8, tyr-1, tyr-2, tyr-3, tyr-6, tyra-3, uad-2, uaf-2,
ubc-1, ubc-12, ubc-14, ubc-19, ubc-20, ubc-21, ubc-25, ubc-26, ubc-3, ubc-6, ubc-8, ubq-1, ubq-2, ubql-1, ubr-4, ubxn-1, ubxn-3, ubxn-6, ucp-4, ucr-2.3, uev-2, ufbp-1, ufd-2, ufd-3, ugt-1,
ugt-12, ugt-13, ugt-14, ugt-16, ugt-23, ugt-25, ugt-27, ugt-31, ugt-33, ugt-34, ugt-36, ugt-38, ugt-39, ugt-41, ugt-44, ugt-45, ugt-5, ugt-50, ugt-51, ugt-53, ugt-6, ugt-60, ugt-62, ugt-64, ugt-65,
ugt-66, ugt-7, ugt-9, uig-1, ule-2, ule-4, ule-5, ulp-1, ulp-4, unc-1, unc-103, unc-104, unc-108, unc-115, unc-119, unc-122, unc-129, unc-130, unc-132, unc-14, unc-15, unc-2, unc-22, unc-24, unc-25,
unc-26, unc-27, unc-29, unc-3, unc-30, unc-34, unc-39, unc-4, unc-40, unc-41, unc-43, unc-44, unc-47, unc-49, unc-5, unc-50, unc-51, unc-53, unc-57, unc-59, unc-6, unc-63, unc-68, unc-70, unc-73,
unc-75, unc-77, unc-79, unc-8, unc-82, unc-83, unc-84, unc-86, unc-89, unc-9, unc-93, unc-95, ung-1, urb-1, uri-1, uroc-1, use-1, usip-1, uso-1, usp-3, usp-39, usp-4, usp-46, usp-5, usp-50,
utp-20, vab-15, vab-23, vab-3, vacl-14, valv-1, vamp-8, vang-1, vap-2, vars-1, vav-1, VB0393L.2, vbh-1, VC27A7L.1, vdac-1, vem-1, ven-1, vep-1, ver-2, vet-2, vet-6, vha-10, vha-16, vha-17, vha-19,
vha-3, vha-9, vhp-1, vig-1, viro-2, vit-4, vit-6, vkmt-1, vms-1, vnut-1, vps-13A, vps-13D, vps-15, vps-16, vps-2, vps-22, vps-26, vps-32.2, vps-33.1, vps-34, vps-36, vps-39, vps-4, vps-53, vps-60,
vps-8, vrk-1, vrp-1, vsra-1, vti-1, vtip-1, VW02B12L.2, VY10G11R.1, VY35H6BL.1, VY35H6BL.2, VZK822L.2, W01A11.1, W01A8.2, W01A8.6, W01B11.6, W01B6.5, W01C8.5, W01C9.1, W01D2.6, W01F3.2, W01G7.4, W01H2.2, W02B12.1, W02B3.4, W02B3.7,
W02D3.4, W02D7.5, W02D7.6, W02D7.8, W02D9.2, W02D9.7, W02D9.8, W02F12.2, W02G9.10, W02G9.4, W02H3.1, W02H5.1, W02H5.10, W02H5.12, W02H5.5, W02H5.8, W03A5.1, W03A5.2, W03B1.1, W03C9.8, W03D2.6, W03D8.1, W03D8.5, W03D8.8, W03F11.4,
W03F11.5, W03F8.4, W03F8.6, W03F9.1, W03F9.11, W03F9.4, W03F9.9, W03G1.2, W03G1.8, W03G9.5, W03G9.9, W04A4.2, W04A4.6, W04A8.2, W04A8.3, W04A8.4, W04A8.5, W04A8.6, W04A8.9, W04B5.1, W04B5.2, W04C9.5, W04C9.6, W04D12.1, W04E12.2,
W04E12.4, W04E12.5, W04G3.12, W04G3.5, W04G5.10, W04G5.5, W04G5.8, W04H10.2, W04H10.5, W05B10.4, W05B10.6, W05B5.1, W05E10.2, W05E10.5, W05F2.4, W05F2.7, W05F2.8, W05G11.2, W05H12.2, W05H12.4, W05H5.1, W05H7.2, W05H9.2, W05H9.4, W06A7.4,
W06B4.1, W06B4.2, W06D11.2, W06D11.3, W06D12.6, W06E11.1, W06F12.2, W06G6.10, W06G6.12, W06G6.2, W06G6.20, W06G6.21, W06H8.2, W06H8.6, W07A12.4, W07A12.8, W07B8.4, W07E6.5, W07G4.8, W08A12.2, W08D2.11, W08E12.4, W08E12.5, W08E12.6, W08E12.9,
W08E3.4, W08F4.10, W08F4.3, W09B7.2, W09B7.3, W09C2.8, W09C2.9, W09C3.2, W09C3.7, W09C5.1, W09D10.4, W09D10.5, W09D6.1, W09D6.4, W09G12.10, W09G12.6, W09G12.9, W09G3.1, W09G3.6, W09G3.7, W09G3.8, W09H1.1, W10C4.1, W10C6.2, W10D9.1,
W10D9.2, W10D9.3, W10G11.1, W10G11.19, W10G11.2, W10G11.3, W10G11.4, W10G6.1, W10G6.6, wac-1.1, wago-1, wah-1, wapl-1, warf-1, wars-1, wbp-4, wdr-12, wdr-20, wdr-23, wdr-5.1, wdr-5.2, wdr-5.3, wdr-62, wdr-83, wee-1.1,
wee-1.3, wht-1, wht-2, wht-5, wht-6, wht-7, wip-1, wrk-1, wrn-1, wrt-1, wrt-10, wrt-2, wrt-5, wrt-7, wrt-8, wshc-2, wshc-4, wshc-5, wsp-1, wve-1, xbx-1, xbx-3, xbx-4, xbx-9, xdh-1,
xnp-1, xol-1, xpb-1, xpc-1, xpd-1, xpo-3, xpo-7, xrn-1, xrn-2, Y102A11A.1, Y102A11A.5, Y102A11A.9, Y102A5C.2, Y102A5C.27, Y102A5C.36, Y102A5C.40, Y102E9.5, Y102E9.6, Y104H12D.2, Y105C5A.10, Y105C5A.1274, Y105C5A.1285, Y105C5A.22, Y105C5A.24, Y105C5B.11,
Y105C5B.1413, Y105C5B.1418, Y105C5B.15, Y105C5B.20, Y105C5B.5, Y105C5B.9, Y105E8A.1, Y105E8A.13, Y105E8A.14, Y105E8A.2, Y105E8A.20, Y105E8A.21, Y105E8A.24, Y105E8A.28, Y105E8A.32, Y105E8B.11, Y105E8B.7, Y105E8B.9, Y106G6A.4, Y106G6D.1, Y106G6D.2, Y106G6D.3, Y106G6D.4, Y106G6D.6, Y106G6D.8,
Y106G6E.4, Y106G6G.2, Y106G6G.6, Y106G6H.16, Y106G6H.8, Y106G6H.9, Y108F1.1, Y110A2AL.1, Y110A2AL.10, Y110A2AL.4, Y110A2AL.5, Y110A2AL.6, Y110A2AL.7, Y110A2AM.1, Y110A2AM.4, Y110A7A.21, Y110A7A.7, Y110A7A.9, Y111B2A.12, Y111B2A.27, Y111B2A.9, Y113G7A.12, Y113G7A.22, Y113G7B.15, Y113G7B.28,
Y116A8A.2, Y116A8A.4, Y116A8B.4, Y116A8C.1, Y116A8C.10, Y116A8C.19, Y116A8C.25, Y116A8C.27, Y116A8C.29, Y116A8C.33, Y116A8C.37, Y116A8C.38, Y116A8C.43, Y116A8C.44, Y116A8C.463, Y116A8C.9, Y116F11A.3, Y116F11A.6, Y116F11B.11, Y116F11B.13, Y116F11B.14, Y116F11B.2, Y116F11B.6, Y116F11B.8, Y119C1B.10,
Y119C1B.11, Y119C1B.12, Y119D3B.14, Y11D7A.10, Y11D7A.19, Y11D7A.3, Y11D7A.8, Y13C8A.1, Y13C8A.2, Y14H12B.1, Y14H12B.2, Y15E3A.3, Y15E3A.5, Y16B4A.2, Y17D7B.2, Y17D7B.3, Y17D7C.1, Y17G7B.17, Y17G7B.19, Y17G7B.23, Y17G7B.8, Y17G9A.3, Y17G9A.4, Y17G9B.4, Y17G9B.5,
Y18D10A.11, Y18D10A.2, Y18D10A.21, Y18D10A.22, Y18D10A.23, Y18H1A.15, Y18H1A.2, Y18H1A.4, Y18H1A.8, Y19D10A.1, Y19D10A.10, Y19D10A.11, Y19D10A.2, Y19D10A.4, Y19D10A.5, Y19D10B.1, Y19D10B.4, Y19D2B.1, Y19D2B.2, Y1A5A.1, Y1A5A.2, Y1B5A.1, Y20C6A.1, Y20F4.8, Y22D7AL.1,
Y22D7AL.12, Y22D7AL.3, Y22D7AL.4, Y22D7AL.7, Y22D7AL.9, Y22D7AR.12, Y22D7AR.14, Y22D7AR.2, Y22D7AR.7, Y22F5A.11, Y23H5B.12, Y23H5B.2, Y23H5B.3, Y23H5B.5, Y23H5B.7, Y23H5B.8, Y24D9A.5, Y24D9B.1, Y24F12A.1, Y25C1A.13, Y25C1A.2, Y25C1A.6, Y25C1A.7, Y26D4A.21, Y26D4A.5,
Y26E6A.2, Y26E6A.3, Y26G10.4, Y26G10.5, Y27F2A.6, Y27F2A.8, Y27F2A.9, Y32B12A.4, Y32B12B.2, Y32B12B.8, Y32B12C.1, Y32F6A.5, Y32F6B.1, Y32G9A.10, Y32G9A.12, Y32G9A.13, Y32G9A.2, Y32G9A.3, Y32G9A.5, Y32G9B.1, Y32H12A.7, Y32H12A.8, Y34B4A.7, Y34D9A.3, Y34D9A.8,
Y34F4.3, Y35H6.3, Y37A1A.2, Y37A1A.3, Y37A1A.4, Y37A1B.7, Y37B11A.3, Y37D8A.16, Y37D8A.19, Y37D8A.26, Y37D8A.3, Y37D8A.4, Y37D8A.5, Y37D8A.8, Y37E11AL.1, Y37E11AL.2, Y37E11AL.3, Y37E11AL.5, Y37E11AL.9, Y37E11AM.3, Y37E11B.1, Y37E11B.2, Y37E11B.5, Y37E11B.6, Y37E11B.9,
Y37E3.17, Y37F4.3, Y37F4.4, Y37F4.5, Y37F4.7, Y37H2A.1, Y37H2A.12, Y37H2A.14, Y37H2A.18, Y37H2A.7, Y37H9A.1, Y37H9A.2, Y37H9A.5, Y38C1AA.7, Y38C1AB.3, Y38C1AB.7, Y38C1BA.1, Y38C1BA.4, Y38E10A.1, Y38E10A.17, Y38E10A.20, Y38E10A.22, Y38E10A.28, Y38E10A.3, Y38E10A.8,
Y38E10A.9, Y38F1A.1, Y38F2AL.6, Y38F2AR.10, Y38F2AR.12, Y38F2AR.6, Y38H6A.3, Y38H6A.5, Y38H6C.13, Y38H6C.18, Y38H6C.21, Y38H6C.23, Y38H6C.25, Y38H6C.9, Y38H8A.1, Y38H8A.12, Y38H8A.4, Y38H8A.7, Y39A1A.10, Y39A1A.16, Y39A1A.17, Y39A1A.2, Y39A1A.20, Y39A1A.21, Y39A1A.22,
Y39A1A.24, Y39A1A.27, Y39A1A.3, Y39A3A.2, Y39A3A.3, Y39A3B.3, Y39A3B.7, Y39A3CL.3, Y39A3CL.4, Y39A3CL.7, Y39B6A.1, Y39B6A.10, Y39B6A.18, Y39B6A.29, Y39B6A.3, Y39B6A.30, Y39B6A.32, Y39B6A.37, Y39B6A.42, Y39B6A.5, Y39B6A.7, Y39C12A.9, Y39D8A.1, Y39E4B.6, Y39F10C.1,
Y39F10C.3, Y39G10AR.15, Y39G10AR.16, Y39G10AR.9, Y39G8B.1, Y39G8B.10, Y39G8B.2, Y39G8B.7, Y39H10A.1, Y39H10A.4, Y39H10A.5, Y39H10B.2, Y39H10B.3, Y40B10B.1, Y40B1A.2, Y40C5A.4, Y40C7B.1, Y40C7B.5, Y40H7A.10, Y40H7A.2, Y40H7A.3, Y40H7A.4, Y41C4A.17, Y41C4A.18, Y41C4A.8,
Y41C4A.9, Y41D4A.3, Y41D4A.4, Y41D4A.6, Y41D4A.7, Y41D4B.11, Y41D4B.4, Y41E3.18, Y41E3.19, Y41E3.461, Y41E3.7, Y41G9A.10, Y41G9A.5, Y42A5A.3, Y42H9AR.2, Y42H9B.3, Y43C5A.2, Y43C5A.4, Y43D4A.1, Y43D4A.6, Y43F11A.1, Y43F11A.4, Y43F4B.10, Y43F8A.2, Y43F8B.1,
Y43F8B.18, Y43F8B.2, Y43F8B.20, Y43F8B.22, Y43F8B.24, Y43F8B.25, Y43F8B.9, Y43F8C.13, Y43F8C.16, Y43F8C.17, Y43F8C.18, Y43F8C.5, Y43F8C.7, Y43F8C.9, Y43H11AL.1, Y44A6B.3, Y44A6D.5, Y44A6D.6, Y44A6D.7, Y45F10A.7, Y45F10B.12, Y45F10B.13, Y45F10B.15, Y45F10B.3, Y45F10B.8,
Y45F10B.9, Y45F10C.1, Y45F10C.4, Y45F10C.6, Y45F10D.14, Y45F10D.15, Y45F3A.1, Y45F3A.8, Y45G12C.11, Y45G12C.16, Y45G12C.4, Y45G12C.6, Y45G5AM.4, Y45G5AM.6, Y45G5AM.7, Y46B2A.3, Y46C8AL.11, Y46D2A.1, Y46D2A.2, Y46D2A.3, Y46E12A.2, Y46E12A.3, Y46E12A.5, Y46E12BR.1, Y46G5A.14,
Y46G5A.18, Y46G5A.20, Y46G5A.22, Y46G5A.23, Y46G5A.29, Y46G5A.36, Y46G5A.38, Y46H3A.4, Y46H3A.5, Y46H3C.7, Y46H3D.8, Y47A7.2, Y47C4A.1, Y47D3A.1, Y47D3A.13, Y47D3A.14, Y47D3A.20, Y47D3A.21, Y47D3A.31, Y47D3A.5, Y47D3B.3, Y47D7A.11, Y47D7A.15, Y47D7A.9, Y47D9A.4,
Y47G6A.13, Y47G6A.14, Y47G6A.15, Y47G6A.18, Y47G6A.21, Y47G6A.25, Y47G6A.26, Y47G6A.3, Y47G6A.31, Y47G6A.32, Y47G6A.5, Y47G6A.7, Y47G6A.9, Y47H10A.5, Y47H9A.1, Y47H9C.12, Y47H9C.8, Y48A5A.3, Y48A6B.3, Y48A6B.8, Y48A6C.6, Y48B6A.10, Y48B6A.13, Y48B6A.5, Y48E1B.3,
Y48E1B.8, Y48E1C.1, Y48E1C.2, Y48E1C.4, Y48G10A.1, Y48G10A.2, Y48G1A.2, Y48G1BL.6, Y48G1BL.7, Y48G1BM.7, Y48G1BM.9, Y48G1BR.1, Y48G1C.11, Y48G1C.13, Y48G1C.7, Y48G1C.8, Y48G8AL.12, Y48G8AL.15, Y48G8AL.16, Y48G8AL.7, Y48G8AR.2, Y48G9A.11, Y48G9A.6, Y48G9A.7, Y48G9A.9,
Y49E10.10, Y49E10.18, Y49E10.25, Y49E10.29, Y49E10.30, Y49E10.4, Y49F6A.5, Y49F6B.12, Y49F6B.13, Y49F6B.14, Y49F6B.6, Y49F6B.8, Y49F6B.9, Y49F6C.6, Y49F6C.8, Y49G5A.1, Y49G5B.1, Y4C6A.1, Y4C6A.3, Y4C6A.4, Y4C6B.1, Y4C6B.3, Y50D4A.3, Y50D4A.5, Y50D4B.1,
Y50D4B.2, Y50D7A.1, Y50D7A.11, Y50E8A.12, Y51A2A.12, Y51A2B.4, Y51A2B.5, Y51A2B.8, Y51A2D.13, Y51A2D.18, Y51B9A.14, Y51B9A.6, Y51B9A.7, Y51F10.3, Y51F10.4, Y51F10.7, Y51H4A.1, Y51H4A.2, Y51H4A.23, Y51H4A.25, Y51H4A.8, Y51H4A.935, Y51H4A.938, Y51H7C.1, Y51H7C.12,
Y51H7C.13, Y51H7C.15, Y51H7C.7, Y51H7C.8, Y52B11A.12, Y52B11A.3, Y52B11B.1, Y52D5A.1, Y52E8A.1, Y52E8A.6, Y53C10A.6, Y53C12A.10, Y53C12A.3, Y53C12A.6, Y53C12A.7, Y53C12A.8, Y53C12B.1, Y53C12B.7, Y53F4A.2, Y53F4B.1, Y53F4B.10, Y53F4B.11, Y53F4B.14, Y53F4B.17, Y53F4B.18,
Y53F4B.19, Y53F4B.20, Y53F4B.24, Y53F4B.27, Y53F4B.36, Y53F4B.39, Y53F4B.5, Y53F4B.51, Y53F4B.9, Y53G8AL.1, Y53G8AL.4, Y53G8AM.4, Y53G8AM.6, Y53G8AM.8, Y53G8AR.1, Y53G8AR.5, Y53G8AR.6, Y53G8B.2, Y53G8B.3, Y53H1A.7, Y53H1B.2, Y53H1C.3, Y54E10A.10, Y54E10A.17, Y54E10A.6,
Y54E10BL.1, Y54E10BL.3, Y54E10BR.2, Y54E2A.4, Y54E2A.5, Y54E2A.7, Y54E2A.8, Y54E2A.9, Y54E5A.8, Y54E5B.2, Y54F10AL.1, Y54F10AM.11, Y54F10AM.6, Y54F10AR.1, Y54F10AR.2, Y54F10BM.12, Y54F10BM.13, Y54F10BM.20, Y54G11A.14, Y54G11A.17, Y54G11A.2, Y54G11A.3, Y54G11A.4, Y54G11A.7, Y54G11A.9,
Y54G2A.15, Y54G2A.18, Y54G2A.21, Y54G2A.24, Y54G2A.26, Y54G2A.27, Y54G2A.28, Y54G2A.32, Y54G2A.36, Y54G2A.38, Y54G2A.42, Y54G2A.48, Y54G2A.72, Y54G9A.5, Y54G9A.7, Y54G9A.9, Y54H5A.2, Y55B1AR.4, Y55B1BR.5, Y55D5A.3, Y55F3AM.11, Y55F3AM.13, Y55F3AM.9, Y55F3AR.2, Y55F3BL.4,
Y55F3BR.10, Y55F3BR.11, Y55F3BR.7, Y55F3C.10, Y55F3C.4, Y55H10A.2, Y56A3A.16, Y56A3A.28, Y56A3A.30, Y56A3A.31, Y56A3A.6, Y56A3A.7, Y57A10A.1, Y57A10A.14, Y57A10A.27, Y57A10A.29, Y57A10A.3, Y57A10B.2, Y57A10B.7, Y57A10C.10, Y57A10C.11, Y57A10C.8, Y57A10C.9, Y57E12AR.1, Y57E12B.1,
Y57E12B.10, Y57E12B.4, Y57G11A.4, Y57G11B.6, Y57G11C.1130, Y57G11C.1131, Y57G11C.1142, Y57G11C.1143, Y57G11C.18, Y57G11C.20, Y57G11C.21, Y57G11C.23, Y57G11C.30, Y57G11C.31, Y57G11C.33, Y57G11C.36, Y57G11C.43, Y57G11C.5, Y57G11C.51, Y57G11C.7, Y57G7A.1, Y57G7A.5, Y58A7A.1, Y58A7A.2, Y58A7A.4,
Y59A8B.19, Y59A8B.21, Y59A8B.26, Y59C2A.2, Y59C2A.3, Y59E1B.2, Y59E9AL.36, Y59E9AL.4, Y59E9AR.10, Y59E9AR.8, Y59E9AR.9, Y59H11AR.4, Y5H2A.4, Y5H2B.3, Y60A3A.16, Y60A3A.19, Y60A3A.25, Y60A9.1, Y60A9A.1, Y60C6A.1, Y61A9LA.10, Y61A9LA.12, Y61A9LA.3, Y61A9LA.4, Y61A9LA.7,
Y61B8A.6, Y62E10A.19, Y62E10A.20, Y62E10A.6, Y62F5A.12, Y62F5A.9, Y62H9A.11, Y62H9A.14, Y62H9A.2, Y62H9A.8, Y62H9A.9, Y64G10A.10, Y64G10A.2, Y64G10A.7, Y65A5A.2, Y65A5A.24, Y65B4A.8, Y65B4A.9, Y65B4BL.3, Y65B4BL.4, Y65B4BL.6, Y65B4BL.7, Y66A7A.4, Y66A7A.9, Y66C5A.2,
Y66D12A.11, Y66D12A.13, Y66D12A.16, Y66D12A.19, Y66D12A.6, Y67A10A.15, Y67A6A.1, Y67D2.2, Y67D2.5, Y67D8B.1, Y67D8B.3, Y67D8C.2, Y67D8C.6, Y67D8C.9, Y67H2A.10, Y67H2A.7, Y68A4A.10, Y68A4A.13, Y69A2AR.1, Y69A2AR.12, Y69A2AR.19, Y69A2AR.22, Y69A2AR.23, Y69A2AR.24, Y69A2AR.25,
Y69A2AR.27, Y69A2AR.32, Y69E1A.1, Y69E1A.3, Y69E1A.5, Y69H2.10, Y69H2.17, Y69H2.7, Y6B3B.7, Y6D1A.1, Y6E2A.1, Y6E2A.5, Y6G8.14, Y6G8.15, Y6G8.16, Y6G8.2, Y6G8.8, Y6G8.9, Y70C5A.2, Y70C5A.3, Y70C5B.1, Y71A12B.2, Y71A12B.23, Y71A12B.24, Y71A12B.3,
Y71A12B.8, Y71A12C.2, Y71F9AL.10, Y71F9AL.12, Y71F9AL.2, Y71F9AL.9, Y71F9AM.8, Y71F9AR.2, Y71F9AR.4, Y71F9B.13, Y71F9B.14, Y71F9B.15, Y71F9B.2, Y71F9B.6, Y71G10AR.1, Y71G10AR.4, Y71G12A.4, Y71G12B.10, Y71G12B.2, Y71G12B.23, Y71G12B.25, Y71G12B.27, Y71G12B.28, Y71G12B.3, Y71G12B.32,
Y71G12B.38, Y71H2AL.2, Y71H2AM.11, Y71H2AM.12, Y71H2AM.14, Y71H2AM.20, Y71H2AM.3, Y71H2B.11, Y71H2B.2, Y71H2B.4, Y71H2B.5, Y71H2B.8, Y72A10A.1, Y73B3A.10, Y73B3A.13, Y73B3A.18, Y73B3A.21, Y73B3A.3, Y73B3A.8, Y73B3A.9, Y73B3B.1, Y73B3B.3, Y73B6A.1, Y73B6BL.14, Y73B6BL.20,
Y73B6BL.22, Y73B6BL.28, Y73B6BL.288, Y73B6BL.31, Y73B6BL.45, Y73C8B.3, Y73C8B.5, Y73C8C.12, Y73C8C.3, Y73C8C.4, Y73C8C.8, Y73E7A.1, Y73E7A.3, Y73E7A.5, Y73E7A.6, Y73F4A.1, Y73F4A.2, Y73F8A.10, Y73F8A.1159, Y73F8A.14, Y73F8A.22, Y73F8A.32, Y73F8A.33, Y73F8A.36, Y74C10AR.2,
Y75B12A.2, Y75B12B.1, Y75B12B.11, Y75B12B.3, Y75B12B.8, Y75B7AR.1, Y75B7B.2, Y75B8A.10, Y75B8A.28, Y75B8A.31, Y75B8A.44, Y75B8A.7, Y76A2B.4, Y76B12C.4, Y76B12C.6, Y76G2A.2, Y77E11A.12, Y77E11A.16, Y79H2A.12, Y79H2A.3, Y7A5A.13, Y7A5A.2, Y7A5A.20, Y7A5A.3, Y7A5A.5,
Y7A5A.6, Y7A5A.9, Y7A9A.1, Y80D3A.16, Y80D3A.8, Y81B9A.3, Y81G3A.1, Y81G3A.6, Y82E9BL.1, Y82E9BL.3, Y82E9BL.5, Y82E9BL.6, Y82E9BR.10, Y82E9BR.14, Y82E9BR.18, Y82E9BR.19, Y82E9BR.2, Y82E9BR.20, Y82E9BR.22, Y82E9BR.5, Y82E9BR.8, Y87G2A.1, Y87G2A.13, Y87G2A.18, Y87G2A.19,
Y87G2A.20, Y87G2A.25, Y8A9A.2, Y8A9A.3, Y92H12A.2, Y92H12BL.4, Y92H12BL.5, Y92H12BR.4, Y92H12BR.7, Y94A7B.11, Y94H6A.10, Y94H6A.12, Y95B8A.4, Y95B8A.6, Y95D11A.1, Y95D11A.3, Y97E10AR.2, Y97E10AR.3, Y97E10AR.8, Y9C9A.13, Y9C9A.16, Y9C9A.5, Y9C9A.8, Y9D1A.2, yap-1,
yars-1, yif-1, ymel-1, yop-1, ythc-2, ZC101.1, ZC123.1, ZC13.1, ZC132.2, ZC132.3, ZC132.8, ZC15.1, ZC15.10, ZC15.3, ZC155.4, ZC168.2, ZC190.4, ZC190.5, ZC196.1, ZC196.3, ZC196.8, ZC204.14, ZC21.6, ZC21.9, ZC239.13,
ZC239.14, ZC239.16, ZC239.17, ZC239.2, ZC239.20, ZC239.21, ZC239.22, ZC239.6, ZC247.1, ZC250.5, ZC262.1, ZC262.5, ZC266.1, ZC317.2, ZC317.7, ZC373.2, ZC395.11, ZC395.4, ZC395.5, ZC404.2, ZC412.5, ZC434.10, ZC434.8, ZC443.1, ZC443.3,
ZC443.4, ZC449.4, ZC449.5, ZC449.8, ZC487.3, ZC513.1, ZC518.4, ZC53.2, ZC53.4, ZC8.6, ZC84.6, ZC84.7, zen-4, zer-1, zfp-2, zfr-1, zhit-2, zhit-3, zhp-2, zhp-4, zig-2, zig-4, zig-6, zig-7, zig-8,
zim-3, zip-1, zip-11, zip-12, zip-3, zip-5, zip-6, zip-7, zipt-1, zipt-13, zipt-15, zipt-17, zipt-2.2, zipt-2.4, ZK1010.10, ZK1010.2, ZK1010.5, ZK1010.6, ZK1010.8, ZK1025.2, ZK1025.3, ZK1025.8, ZK1037.6, ZK1053.1, ZK1053.2,
ZK1053.3, ZK1053.4, ZK1053.6, ZK1053.7, ZK1055.2, ZK1055.3, ZK1055.4, ZK1055.7, ZK1058.9, ZK1086.2, ZK1086.3, ZK1098.2, ZK1098.3, ZK1098.6, ZK112.4, ZK1127.12, ZK1127.13, ZK1127.3, ZK1127.4, ZK1127.5, ZK1127.6, ZK1128.3, ZK1128.7, ZK1193.4, ZK1225.2,
ZK1236.1, ZK1236.5, ZK1236.9, ZK1240.1, ZK1240.11, ZK1240.8, ZK1248.17, ZK1248.4, ZK1251.3, ZK1290.1, ZK1290.10, ZK1290.11, ZK1290.13, ZK1290.14, ZK1290.15, ZK1290.7, ZK1307.3, ZK1307.4, ZK1307.7, ZK1307.8, ZK1307.9, ZK1320.11, ZK1320.2, ZK1320.3, ZK1320.7,
ZK1320.9, ZK1321.1, ZK1321.4, ZK154.4, ZK154.6, ZK177.2, ZK177.3, ZK177.9, ZK180.5, ZK180.6, ZK180.8, ZK185.4, ZK218.5, ZK218.8, ZK228.13, ZK250.2, ZK262.2, ZK262.4, ZK287.4, ZK353.2, ZK353.3, ZK353.5, ZK353.9, ZK354.3, ZK354.6,
ZK354.7, ZK354.8, ZK355.3, ZK355.8, ZK380.2, ZK39.10, ZK402.2, ZK418.11, ZK418.2, ZK418.5, ZK418.6, ZK418.7, ZK470.6, ZK484.3, ZK484.6, ZK507.1, ZK507.3, ZK512.1, ZK512.11, ZK512.2, ZK524.4, ZK54.3, ZK546.19, ZK546.2, ZK546.3,
ZK550.6, ZK563.2, ZK563.7, ZK593.2, ZK593.9, ZK616.2, ZK616.61, ZK616.8, ZK622.1, ZK622.4, ZK632.10, ZK632.11, ZK632.14, ZK632.2, ZK632.4, ZK637.12, ZK637.15, ZK652.8, ZK662.2, ZK662.6, ZK666.1, ZK666.12, ZK666.15, ZK666.4, ZK669.5,
ZK673.11, ZK673.4, ZK673.5, ZK673.6, ZK678.3, ZK682.7, ZK686.2, ZK686.3, ZK686.5, ZK688.1, ZK688.11, ZK688.12, ZK688.5, ZK688.7, ZK697.1, ZK697.14, ZK721.3, ZK721.4, ZK742.3, ZK742.4, ZK757.1, ZK757.10, ZK757.2, ZK783.5, ZK783.6,
ZK809.9, ZK813.4, ZK813.6, ZK816.3, ZK822.1, ZK829.1, ZK829.7, ZK829.9, ZK84.1, ZK849.1, ZK849.6, ZK856.11, ZK856.14, ZK856.16, ZK856.5, ZK858.2, ZK858.5, ZK858.8, ZK863.1, ZK892.4, ZK892.6, ZK896.1, ZK897.10, ZK899.2, ZK899.3,
ZK899.6, ZK909.6, ZK909.7, ZK930.2, ZK930.4, ZK930.5, ZK930.7, ZK938.3, ZK945.4, ZK945.6, ZK945.7, ZK945.8, ZK970.8, ZK973.11, ZK973.4, ZK994.6, zmp-1, zmp-4, znf-598, znf-622, znf-782, znfx-1, ztf-1, ztf-11, ztf-13,
ztf-15, ztf-16, ztf-17, ztf-2, ztf-20, ztf-22, ztf-28, ztf-29, ztf-3, ztf-6, ztf-8, zwl-1, zyg-1, zyg-9, zyx-1, zzz-1

Transcription factor: F19F10.1 (ETS domain-containing protein)
